# hereditary sensory and autonomic neuropathy type 2B

Organism: Xenopus tropicalis
Source: Alliance of Genome Resources disease annotations
Evidence codes: IEA electronic annotation

A hereditary sensory and autonomic neuropathy type 2 characterized by early childhood onset of distal sensory impairment that has material basis in homozygous mutation in the RETREG1 gene on chromosome 5p15.

Associated genes (1):
- retreg1 (reticulophagy regulator 1): implicated via orthology, IEA based on RETREG1 (Hsa)

Identifier: DOID:0070150
Synonyms: hereditary sensory and autonomic neuropathy, type IIB; HSAN2B; RETREG1-RELATED CONDITION
Parent terms: is a hereditary sensory and autonomic neuropathy type 2
